# iron-responsive element binding

Organism: Mus musculus
Source: Gene Ontology annotations
Aspect: molecular function
Evidence codes: IBA biological aspect of ancestor; IDA direct assay; IEA electronic annotation; ISO sequence orthology; ISS sequence or structural similarity

Binding to an iron-responsive element, a regulatory sequence found in the 5'- and 3'-untranslated regions of mRNAs encoding many iron-binding proteins.

Genes annotated directly (3):
- Aco1 (aconitase 1): enables, IDA (occurs in metanephros) PMID:14726953; IDA (occurs in brown fat) PMID:14726953; IDA (occurs in fibroblast) PMID:15604406; IDA PMID:15629469; 5 more
- Ireb2 (iron responsive element binding protein 2): enables, IDA (occurs in liver) PMID:14726953; IDA (occurs in metanephros) PMID:14726953; IDA (occurs in cerebellum) PMID:14726953; IDA (occurs in brown fat) PMID:14726953; 4 more
- Fech (ferrochelatase): enables, IDA PMID:7575558

Identifier: GO:0030350
Synonyms: IRE binding
Parent terms: is a mRNA binding
